Organism: Homo sapiens
Source: Enrichr library Rummagene signatures
Set type: gene sets mined from supplementary tables of open-access papers
Resource: https://rummagene.com/

Labelled up (223):
ABCA7, ABHD15, ACER3, ADAMTS1, AHR, ALDH5A1, ALS2CL, AMBRA1, AP3S2, APOL6, APP, ARHGEF3, ATE1, ATG9B, ATOSB, ATP8B1, ATP8B2, ATP8B3, ATXN1, B3GALT4, BAHD1, BASP1, BIRC3, BMAL1, BMERB1,
CACNA1H, CCDC28A, CCDC69, CCDC83, CCDC85A, CCPG1, CD302, CDC37L1, CDK17, CDKL5, CDKN2A, CDKN2B, CHPF2, CIB2, CLMN, COG5, CPEB4, CRIM1, CRY2, CRYZ, CSF1, CTSB, CTSS, CYLD, CYP46A1,
DAPK2, DDR1, DLG4, DNAJB2, DOK4, DPYSL4, DUSP6, EEIG1, EPAS1, EPHA1, ERAP1, ETNK2, EVA1B, FAM135A, FAM161B, FBXL2, FBXO30, FBXO42, FERMT2, FERMT3, FGFRL1, FKBP1B, FMNL1, FNDC3B, FSCN2,
GAB2, GAB4, GABARAPL1, GABARAPL3, GAD1, GDAP2, GPCPD1, GPR137C, GPR153, GPRC5B, HMG20A, IL4R, IL6ST, IRAK2, IRF6, ITGB4, ITPR2, JADE2, JAZF1, KANK1, KBTBD3, KCNG3, KCNH2, KCNS3, KCTD2,
KCTD21, KIAA0513, KIF5C, LGMN, LHFPL2, LIFR, LMBRD2, LPGAT1, LRIF1, LRP12, LURAP1L, LYNX1, LYNX1-SLURP2, MAFF, MAN2A1, MAP1B, MAPK11, MAPK8IP1, MAPKAPK2, MARVELD2, MED13, MERTK, MFAP3L, MID2, MLF1,
MME, N4BP1, NAMPT, NCOA3, NCOA7, NEBL, NEDD4, NFIL3, NMI, NPAS2, NTN4, OCLN, OPTN, OSBPL7, PAFAH2, PARM1, PCMTD1, PCMTD2, PDIK1L, PDLIM3, PELI2, PHC3, PIAS1, PIK3CA, PITPNM1,
PLS1, PMS2, PNMA2, PNPLA8, POFUT2, PPARA, PPIC, PPL, PPP2R5B, PRSS23, RAI2, RBL2, RCAN2, RIOK3, RNASEL, RNF144B, RNF145, RNF19A, SAMD12, SAMD8, SCPEP1, SCRN1, SECISBP2L, SH3PXD2A, SHC4,
SLC41A2, SLC45A4, SLC4A11, SLC52A3, SLC9A7, SLC9D1, SMAD3, SMIM14, SP140, SP140L, SPECC1, SQSTM1, STPG1, SUSD2, SYNGR3, SYNM, SYTL2, TANGO2, TAX1BP1, TBC1D2, TBC1D8, TESK2, TGFBR3, TJP3, TLL2,
TMEM167B, TMEM38A, TMEM50B, TMOD1, TNFRSF12A, TOM1L2, TRIM23, ULBP1, ULBP2, ULBP3, UPP1, USP25, VASP, VLDLR, WDR47, WNT4, WNT9A, ZBTB34, ZNF780A, ZNF780B, ZNF879, ZNFX1, ZSWIM6

Gene set: PMC9414743-NIHMS1797327-supplement-7.xlsx-Overlap Genes-enza Up Tp53 Up
Study: PMC9414743
